ILF3
Homo sapiens, Harmonizome dataset Pathway Commons Protein-Protein Interactions

interleukin enhancer binding factor 3, 90kDa. This gene encodes a double-stranded RNA (dsRNA) binding protein that complexes with other proteins, dsRNAs, small noncoding RNAs, and mRNAs to regulate gene expression and stabilize mRNAs. This protein (NF90, ILF3) forms a heterodimer with a 45 kDa transcription factor (NF45, ILF2) required for T-cell expression of interleukin 2. This complex has been shown to affect the redistribution of nuclear mRNA to the cytoplasm. Knockdown of NF45 or NF90 protein retards cell growth, possibly by inhibition of mRNA stabilization. In contrast, an isoform (NF110) of this gene that is predominantly restricted to the nucleus has only minor effects on cell growth when its levels are reduced. Alternative splicing results in multiple transcript variants encoding distinct isoforms.[provided by RefSeq, Dec 2014] (NCBI Entrez Gene Database, 3609)

Link: http://www.ncbi.nlm.nih.gov/gene/3609
Set type: interacting protein
Association: protein-protein associations from low-throughput or high-throughput protein-protein interaction data
Measurement: association by data aggregation

Genes (2542):
A1CF, AAK1, AAMP, AARS1, ABCD3, ABCE1, ABCF1, ABCF3, ABLIM1, ABLIM3, ABT1, ACACA, ACADM, ACAT1, ACIN1, ACLY, ACO2, ACOT13, ACOT8, ACOT9, ACOX1, ACSL4, ACSM3, ACSS2, ACTA2,
ACTB, ACTBL2, ACTC1, ACTG1, ACTG2, ACTL6A, ACTN1, ACTN4, ACTR1A, ACTR2, ACTR3, ADAR, ADCY5, ADD1, ADD3, ADNP, AFDN, AFG2A, AFG2B, AGBL1, AGFG1, AGL, AGO1, AGO2, AGO3,
AGR2, AGRN, AHCY, AHDC1, AHNAK, AHSA1, AIFM1, AIMP1, AIMP2, AK2, AKAP1, AKAP11, AKAP8, AKAP8L, AKAP9, AKR1C1, AKR7A2, AKT1, ALB, ALDH18A1, ALDH1B1, ALDH2, ALDH3A2, ALDH9A1, ALDOA,
ALDOC, ALG3, ALKBH5, ALKBH7, ALYREF, AMPD1, ANAPC1, ANK2, ANKFY1, ANKHD1, ANKRD30B, ANLN, ANP32A, ANP32B, ANPEP, ANXA1, ANXA11, ANXA2, ANXA4, ANXA6, ANXA7, AP1B1, AP2A1, AP2A2, AP2B1,
AP2M1, AP2S1, AP3B1, AP3D1, AP3S1, APBB1IP, APEX1, API5, APOB, APOBEC3B, APOBEC3C, APOE, APOL2, APRT, AQR, ARAP1, ARCN1, ARF1, ARF3, ARF4, ARF5, ARF6, ARFGEF2, ARG1, ARHGAP1,
ARHGAP21, ARHGDIB, ARHGEF1, ARHGEF10L, ARHGEF2, ARHGEF6, ARHGEF7, ARID1A, ARL2, ARPC1A, ARPC2, ARPC3, ARPC4, ARPC5, ARPC5L, ARR3, ARRB1, ARRB2, ARSB, ASAH1, ASCC2, ASCC3, ASF1A, ASF1B, ASNS,
ASPH, ATAD3A, ATAD3B, ATG16L1, ATG3, ATG4A, ATG4B, ATG7, ATIC, ATM, ATP1A1, ATP1A2, ATP1B3, ATP2A2, ATP5F1A, ATP5F1B, ATP5F1C, ATP5F1D, ATP5MG, ATP5PB, ATP5PD, ATP5PO, ATP6V1B2, ATP6V1G2, ATP6V1H,
ATP9A, ATR, ATRX, ATXN2L, AUH, AURKA, AURKB, AZGP1, AZI2, BABAM1, BABAM2, BAG2, BAG4, BAG6, BASP1, BAZ1A, BCAP31, BCAS2, BCKDHA, BCL2L2-PABPN1, BCL7C, BCLAF1, BEND5, BIRC2, BLM,
BLVRB, BLZF1, BMI1, BMP2K, BMS1, BOLA2, BPIFC, BPNT1, BPTF, BRD8, BRI3BP, BRIX1, BROX, BRWD1, BTAF1, BUB1, BUB1B, BUB3, BUD13, BUD23, BUD31, BYSL, BZW1, BZW2, C11orf58,
C18orf32, C19orf53, C1QBP, C8orf33, CACYBP, CAD, CALCOCO2, CALD1, CALM1, CALML5, CALR, CAMK1D, CAMK2D, CAMK2G, CAMKK2, CAMSAP3, CAND1, CANX, CAP1, CAPG, CAPN1, CAPRIN1, CAPZA1, CAPZA2, CAPZB,
CARM1, CASC3, CASP3, CAT, CAVIN1, CAVIN3, CBLB, CBR1, CBR3, CBS, CBX3, CBX6, CBX8, CCAR1, CCDC124, CCDC180, CCDC22, CCDC59, CCDC86, CCDC88C, CCDC9, CCM2L, CCNB1, CCNT1, CCT2,
CCT3, CCT4, CCT5, CCT6A, CCT7, CCT8, CD44, CD59, CD63, CD9, CDC16, CDC23, CDC27, CDC40, CDC42, CDC42BPB, CDC5L, CDC73, CDCP1, CDK1, CDK12, CDK13, CDK2, CDK2AP1, CDK3,
CDK4, CDK7, CDK9, CDKN2AIP, CDSN, CELF1, CELF2, CENPV, CEP135, CEP350, CES2, CFAP410, CFL1, CFL2, CHAF1A, CHAMP1, CHCHD1, CHCHD4, CHD1L, CHD3, CHD4, CHD7, CHD8, CHEK1, CHERP,
CHLSN, CHMP2A, CHTF18, CHTOP, CHUK, CILK1, CIRBP, CIZ1, CKAP4, CKAP5, CKB, CLIC1, CLIC2, CLIC5, CLINT1, CLNS1A, CLP1, CLPB, CLPX, CLTA, CLTB, CLTC, CLTCL1, CMAS, CMYA5,
CNBP, CNN2, CNN3, CNOT1, CNP, COA6, COASY, COBLL1, COG1, COG4, COG6, COL17A1, COL8A1, COLGALT1, COMT, COPA, COPB1, COPB2, COPE, COPG1, COPG2, COPRS, COPS2, COPS3, COPS4,
COPS5, COPS6, COPS7A, COPS7B, COPS8, COPZ1, CORO1B, CORO1C, COXFA4, CPAP, CPNE1, CPNE3, CPOX, CPSF1, CPSF2, CPSF3, CPSF4, CPSF6, CPSF7, CPT1A, CRKL, CRNKL1, CRYBG1, CRYZ, CSDE1,
CSE1L, CSF2, CSK, CSNK1A1, CSNK1A1L, CSNK2A1, CSNK2A2, CSNK2B, CST4, CSTA, CSTB, CSTF1, CSTF2, CSTF3, CTCF, CTNNA1, CTNNB1, CTNND1, CTPS1, CTSA, CTSD, CTSH, CTTN, CUL1, CUL2,
CUL3, CUL4A, CUL5, CUL9, CWC15, CWC22, CWF19L1, CYCS, CYFIP1, CYP2C8, CYP4Z2P, DAB2, DACT1, DAP3, DAPK3, DARS1, DARS2, DAZAP1, DBN1, DBR1, DCAF12L2, DCD, DCTN1, DCTN2, DCUN1D1,
DCXR, DDB1, DDOST, DDR1, DDRGK1, DDX1, DDX17, DDX18, DDX19A, DDX19B, DDX20, DDX21, DDX23, DDX24, DDX27, DDX28, DDX39A, DDX39B, DDX3X, DDX3Y, DDX41, DDX42, DDX46, DDX47, DDX5,
DDX50, DDX51, DDX54, DDX55, DDX56, DDX6, DECR1, DECR2, DEK, DENND3, DEPDC7, DGAT2L7P, DGCR8, DGKE, DGKZ, DHCR24, DHODH, DHRS2, DHX15, DHX16, DHX30, DHX36, DHX37, DHX38, DHX57,
DHX8, DHX9, DIAPH1, DIAPH3, DICER1, DIDO1, DIMT1, DIS3, DKC1, DLAT, DLD, DLST, DLX4, DMAP1, DNAAF4, DNAAF5, DNAH1, DNAH2, DNAJA1, DNAJA2, DNAJB1, DNAJB11, DNAJB5, DNAJB6, DNAJC10,
DNAJC13, DNAJC7, DNAJC9, DNM1L, DNM2, DNMT1, DOCK1, DOCK2, DOCK5, DOCK7, DOK1, DOK7, DPF2, DPY30, DRG1, DSC1, DSC2, DSG1, DSG4, DSP, DST, DSTN, DTX3L, DTYMK, DUS3L,
DUT, DYNC1H1, DYNC1I2, DYNC1LI1, DYNC1LI2, DYNLL1, DYRK1B, EBNA1BP2, ECH1, ECPAS, EDC4, EEA1, EED, EEF1A1, EEF1A1P5, EEF1A2, EEF1B2, EEF1D, EEF1E1, EEF1G, EEF2, EEFSEC, EFHD2, EFTUD2, EGFR,
EHD1, EHD4, EHHADH, EIF2A, EIF2AK2, EIF2AK4, EIF2B4, EIF2S1, EIF2S2, EIF2S3, EIF3A, EIF3B, EIF3C, EIF3D, EIF3E, EIF3F, EIF3G, EIF3H, EIF3I, EIF3K, EIF3L, EIF3M, EIF4A1, EIF4A3, EIF4B,
EIF4E, EIF4G1, EIF4G2, EIF4G3, EIF4H, EIF5, EIF5A, EIF5A2, EIF5AL1, EIF5B, EIF6, ELAVL1, ELMO1, ELOVL7, ELP4, EMC1, EMD, EMG1, EML4, ENAH, ENO1, ENO2, ENO3, ENY2, EP300,
EP400, EPB41, EPB41L1, EPB41L2, EPB41L5, EPCAM, EPDR1, EPN1, EPPK1, EPRS1, EPS15, EPS15L1, EPS8L2, ERCC6L2, ERG, ERH, ERI1, ERLIN1, ERLIN2, ESCO2, ESD, ESF1, ESR1, ESRP2, ESYT1,
ESYT2, ETF1, ETV6, EWSR1, EXOC1, EXOC2, EXOC3, EXOC4, EXOC5, EXOC7, EXOSC1, EXOSC10, EXOSC2, EXOSC3, EXOSC4, EXOSC5, EXOSC6, EXOSC9, EZH2, EZR, F7, F8, FAM120A, FAM91A1, FANCD2,
FANCI, FAR1, FARP1, FARS2, FARSB, FASN, FASTKD2, FAU, FBL, FBXO22, FBXO6, FCF1, FCHO2, FDFT1, FEN1, FER, FERMT1, FERMT3, FGFBP1, FHOD1, FIG4, FIP1L1, FKBP4, FLCN, FLG,
FLG2, FLII, FLNA, FLNB, FLNC, FLOT1, FLOT2, FMR1, FN1, FNIP1, FNTB, FOXK1, FOXK2, FSCN1, FTO, FTSJ3, FUBP1, FUBP3, FUS, FXR1, FXR2, FYCO1, FYTTD1, G3BP1, G3BP2,
G6PD, GAA, GABARAP, GABARAPL1, GABARAPL2, GAK, GALE, GALK1, GANAB, GAPDH, GAR1, GARS1, GART, GATAD2A, GATAD2B, GBE1, GCN1, GDF9, GDI1, GDI2, GEMIN2, GEMIN4, GEMIN5, GET3, GFAP,
GFM1, GFPT1, GGH, GLA, GLMN, GLO1, GLRX3, GLUD1, GLYR1, GM2A, GMDS, GMFB, GMPPA, GMPS, GNA14, GNAI3, GNB1, GNB1L, GNB2, GNB4, GNE, GNL2, GNL3, GOLGA2, GOLGA7,
GOLGB1, GP1BB, GPA33, GPATCH4, GPC4, GPC6, GPI, GPKOW, GPN1, GPRC5A, GRB2, GRB7, GRK5, GRPEL1, GRSF1, GRWD1, GSDME, GSK3A, GSK3B, GSN, GSPT1, GSTK1, GSTM1, GSTM3, GSTO1,
GSTP1, GTF2B, GTF2E1, GTF2E2, GTF2I, GTF3C1, GTF3C2, GTF3C3, GTF3C4, GTF3C5, GTPBP1, GTPBP10, GTPBP4, GUCY2F, GUF1, GULP1, GVINP1, GYG1, GYS1, H1-0, H1-1, H1-10, H1-2, H1-3, H1-4,
H1-5, H1-6, H2AC1, H2AC12, H2AC13, H2AC14, H2AC19, H2AC20, H2AC21, H2AC25, H2AC4, H2AC6, H2AC7, H2AJ, H2AZ2, H2BC1, H2BC11, H2BC12, H2BC12L, H2BC13, H2BC14, H2BC15, H2BC17, H2BC18, H2BC21,
H2BC26, H2BC3, H2BC5, H2BC7, H2BC9, H3-3A, H3-4, H3C2, H4C6, HACD3, HADH, HADHA, HADHB, HARS1, HARS2, HAT1, HAX1, HBG1, HBS1L, HBZ, HDAC1, HDAC2, HDAC5, HDAC6, HDLBP,
HEATR1, HEBP1, HELLS, HERC2, HEXIM1, HEXIM2, HIP1, HIP1R, HIRA, HK2, HKDC1, HLA-A, HLA-B, HLF, HLTF, HMGA1, HMGB1, HMGB2, HMGB3, HMGN5, HNF4A, HNRNPA0, HNRNPA1, HNRNPA1L2, HNRNPA2B1,
HNRNPA3, HNRNPAB, HNRNPC, HNRNPCL1, HNRNPD, HNRNPDL, HNRNPF, HNRNPH1, HNRNPH2, HNRNPH3, HNRNPK, HNRNPL, HNRNPLL, HNRNPM, HNRNPR, HNRNPU, HNRNPUL1, HNRNPUL2, HP1BP3, HPRT1, HPSE, HRNR, HS2ST1, HSCB, HSD17B10,
HSD17B4, HSD17B8, HSDL2, HSP90AA1, HSP90AA2P, HSP90AB1, HSP90AB2P, HSP90B1, HSPA12A, HSPA1B, HSPA1L, HSPA4, HSPA4L, HSPA5, HSPA6, HSPA7, HSPA8, HSPA9, HSPB1, HSPD1, HSPE1, HSPG2, HSPH1, HTATSF1, HTRA1,
HUWE1, HYOU1, IARS1, IARS2, ICAM1, IDI1, IDS, IFI16, IFIT1, IFIT1B, IFIT2, IFIT3, IGF2BP1, IGF2BP2, IGF2BP3, IGF2R, IGHG2, IGHM, IGKV1-5, IGSF8, IK, IKBKE, IL7R, ILF2, ILK,
IMMT, IMP3, IMPDH2, INTS1, INTS12, INTS13, INTS3, IPO4, IPO5, IPO7, IPO9, IQCB1, IQCH, IQGAP1, IQGAP2, IQGAP3, IQSEC1, IRGQ, IRS4, ISG20L2, ISY1, ITGA2, ITGA3, ITGA4, ITGA5,
ITGA6, ITGAV, ITGB1, ITGB4, ITGB5, ITPR3, ITSN2, IVNS1ABP, IWS1, JCAD, JUP, KANK2, KARS1, KBTBD6, KCNAB1, KCNAB2, KCNH2, KCTD12, KDM1A, KEAP1, KHDRBS1, KHDRBS2, KHSRP, KIAA0825, KIDINS220,
KIF11, KIF20B, KIF21A, KIF27, KIF2A, KIF2C, KIF4A, KIF5A, KIF5B, KIF5C, KIFBP, KIFC1, KLB, KLC4, KLHL12, KMT2D, KNL1, KNTC1, KPNA1, KPNA2, KPNB1, KRAS, KRI1, KRR1, KRT1,
KRT10, KRT13, KRT14, KRT15, KRT16, KRT17, KRT18, KRT19, KRT2, KRT24, KRT27, KRT3, KRT31, KRT33B, KRT35, KRT4, KRT5, KRT6A, KRT6B, KRT6C, KRT7, KRT71, KRT73, KRT75, KRT76,
KRT77, KRT78, KRT8, KRT80, KRT82, KRT85, KRT9, KRTAP4-12, KTI12, KTN1, KYAT3, LACTB, LAD1, LAMA5, LAMB2, LAMP1, LAMTOR2, LANCL1, LAP3, LARP1, LARP1B, LARP4, LARP4B, LARP7, LARS1,
LAS1L, LASP1, LBR, LCP1, LDHA, LDHB, LDLRAP1, LEO1, LETM1, LETM2, LGALS1, LGALS3BP, LGALS4, LGALS7B, LGMN, LGR4, LGSN, LIG3, LIMA1, LIMS1, LIN28A, LIN28B, LIN7A, LIN7C, LLGL1,
LLGL2, LLPH, LMNA, LMNB1, LMNB2, LMO7, LNX1, LONP1, LPCAT1, LPCAT2, LRBA, LRPPRC, LRRC15, LRRC40, LRRC47, LRRC59, LRRFIP2, LRWD1, LSG1, LSM1, LSM12, LSM14A, LSM14B, LSM2, LSM3,
LSM4, LSM6, LSM7, LSR, LTN1, LTV1, LUC7L, LUC7L2, LUC7L3, LUZP1, LUZP2, LYAR, LYN, LYPLA1, LYPLA2, LYZ, LZTS2, MACF1, MACROD1, MAD1L1, MAGEA11, MAGED1, MAGED2, MAGOH, MAGOHB,
MAGT1, MAP1A, MAP1B, MAP1LC3A, MAP1LC3B, MAP1S, MAP2, MAP2K2, MAP2K3, MAP2K7, MAP3K11, MAP4, MAP4K4, MAP7, MAP7D1, MAPK1, MAPK13, MAPK14, MAPK3, MAPK8, MAPRE1, MARCKS, MARCKSL1, MARK1, MARK2,
MARK3, MARK4, MARS1, MARVELD2, MAT2A, MATR3, MBD3, MCAM, MCCC2, MCF2L, MCM2, MCM3, MCM4, MCM5, MCM6, MCM7, MDFI, MDH2, MDM2, MDN1, ME2, MED1, MED4, MELK, MEPCE,
MET, METTL1, METTL13, METTL16, MFAP2, MFF, MGME1, MICU1, MICU2, MIDEAS, MIF, MINPP1, MIOS, MKI67, MLEC, MLF2, MLH1, MLKL, MMP2, MOB1A, MOGS, MORF4L1, MORF4L2, MOV10, MPG,
MPHOSPH10, MPO, MPP1, MPP2, MPRIP, MRE11, MRM1, MROH1, MRPL1, MRPL10, MRPL11, MRPL12, MRPL13, MRPL15, MRPL16, MRPL17, MRPL18, MRPL20, MRPL22, MRPL23, MRPL24, MRPL32, MRPL38, MRPL39, MRPL4,
MRPL40, MRPL41, MRPL42, MRPL43, MRPL44, MRPL45, MRPL47, MRPL48, MRPL55, MRPL9, MRPS10, MRPS11, MRPS12, MRPS14, MRPS15, MRPS16, MRPS17, MRPS18B, MRPS18C, MRPS2, MRPS22, MRPS23, MRPS26, MRPS27, MRPS28,
MRPS31, MRPS34, MRPS35, MRPS5, MRPS6, MRPS7, MRPS9, MRTO4, MSH2, MSH6, MSI2, MSN, MTA2, MTAP, MTDH, MTFMT, MTHFD1, MTHFD1L, MTPN, MTREX, MUC13, MVB12A, MVP, MX1, MYBBP1A,
MYCBP2, MYH10, MYH11, MYH14, MYH9, MYL12A, MYL12B, MYL4, MYL6, MYL6B, MYO15B, MYO18A, MYO1A, MYO1B, MYO1C, MYO1D, MYO1E, MYO1F, MYO3B, MYO6, NAA10, NAA15, NAA38, NACA, NACC1,
NADSYN1, NAP1L1, NAP1L4, NAPA, NAPG, NARS1, NARS2, NASP, NAT10, NBN, NBPF8, NBR1, NCAPD2, NCAPD3, NCAPG, NCAPH, NCBP1, NCKAP1, NCLN, NCOA5, NCOA7, NCOR1, NCOR2, NDC80, NDRG1,
NDUFA2, NDUFA5, NDUFA9, NDUFB9, NDUFS1, NDUFS3, NDUFS6, NDUFV1, NDUFV2, NDUFV3, NECAP2, NEDD4, NEDD8, NEFH, NEK1, NEK9, NELFA, NELFB, NELFCD, NELFE, NEXN, NFATC2IP, NFIC, NFIL3, NFKB1,
NFXL1, NHP2, NIBAN2, NIF3L1, NIP7, NIPBL, NIPSNAP1, NIPSNAP2, NISCH, NKRF, NKTR, NME1, NME2, NME4, NMT1, NOA1, NOB1, NOC2L, NOC3L, NOC4L, NOLC1, NOM1, NOMO1, NONO, NOP10,
NOP14, NOP16, NOP2, NOP53, NOP56, NOP58, NOP9, NPLOC4, NPM1, NQO2, NR2C2, NR2F2, NR2F6, NR5A2, NSD2, NSF, NSMAF, NSRP1, NSUN2, NSUN4, NSUN5, NTPCR, NUAK1, NUCKS1, NUCLEOLIN,
NUDC, NUDT1, NUDT16, NUDT16L1, NUDT21, NUF2, NUFIP2, NUMA1, NUP153, NUP155, NUP188, NUP205, NUP210, NUP214, NUP35, NUP37, NUP58, NUP88, NUP93, NUSAP1, NXF1, OAT, OCIAD2, OGA, OLA1,
OPA1, ORC2, ORC3, OSBP, OXSR1, P4HA2, P4HB, PA2G4, PABPC1, PABPC3, PABPC4, PABPN1, PACS1, PAFAH1B2, PAFAH1B3, PAICS, PAIP1, PAIP2, PAK1, PAK1IP1, PAK4, PALM2AKAP2, PARN, PARP1, PARP4,
PARVA, PARVB, PATL1, PAWR, PAXIP1, PBRM1, PBXIP1, PC, PCBD1, PCBD2, PCBP1, PCBP2, PCBP3, PCCA, PCCB, PCF11, PCGF1, PCGF2, PCGF3, PCGF5, PCGF6, PCID2, PCM1, PCMT1, PCNA,
PDAP1, PDCD10, PDCD11, PDCD5, PDCD6, PDCD6IP, PDE4DIP, PDF, PDHA1, PDHB, PDIA3, PDIA4, PDIA6, PDLIM5, PDLIM7, PDPK1, PDXK, PEBP1, PECR, PEF1, PEG10, PEG3, PELP1, PES1, PFDN2,
PFKFB2, PFKFB3, PFKL, PFKM, PFKP, PFN1, PFN2, PGAM1, PGAM2, PGAM4, PGAM5, PGD, PGK1, PGRMC1, PHACTR4, PHB1, PHB2, PHC2, PHF3, PHF5A, PHGDH, PI4KA, PICALM, PIGK, PIK3CA,
PIK3CB, PIK3R1, PIK3R2, PIK3R3, PIK3R4, PIM1, PIP, PIP4K2A, PIP4K2C, PITPNB, PKM, PKN1, PKN2, PKP1, PKP2, PKP3, PLA2G4A, PLCB3, PLCD3, PLEC, PLEK2, PLIN3, PLK1, PLOD1, PLOD3,
PLP2, PLPP1, PLRG1, PLS1, PLS3, PLSCR1, PMVK, PNN, PNO1, PNP, PNPLA6, POF1B, POFUT2, POGZ, POLD1, POLD2, POLD3, POLDIP3, POLE, POLR1A, POLR1B, POLR1C, POLR1F, POLR1G, POLR2A,
POLR2B, POLR2C, POLR2D, POLR2E, POLR2H, POLR2I, POLR3A, POLR3C, POLR3D, POLR3E, POLRMT, POP1, POP4, POP5, POTEKP, PPA1, PPAN, PPIA, PPIB, PPID, PPIE, PPIG, PPIH, PPIL4, PPL,
PPM1A, PPM1B, PPP1CA, PPP1CB, PPP1CC, PPP1R10, PPP1R12A, PPP1R3A, PPP1R9B, PPP2CA, PPP2R1A, PPP2R1B, PPP2R2B, PPP3CA, PPP3CB, PPP6R3, PPT1, PPT2, PRDX1, PRDX2, PRDX3, PRDX4, PRDX6, PRH2, PRKAA1,
PRKAA2, PRKAB1, PRKAB2, PRKACA, PRKAG1, PRKAG2, PRKAR1A, PRKAR1B, PRKAR2A, PRKCA, PRKCB, PRKCD, PRKCI, PRKCSH, PRKCZ, PRKD1, PRKDC, PRKRA, PRMT1, PRMT5, PRP4K, PRPF19, PRPF3, PRPF31, PRPF38B,
PRPF39, PRPF4, PRPF40A, PRPF6, PRPF8, PRPH, PRPS2, PRRC2A, PRRC2C, PSIP1, PSMA2, PSMA3, PSMA4, PSMA5, PSMA6, PSMA7, PSMB1, PSMB2, PSMB3, PSMB4, PSMB5, PSMB6, PSMC1, PSMC2, PSMC3,
PSMC4, PSMC5, PSMC6, PSMD1, PSMD11, PSMD12, PSMD13, PSMD2, PSMD3, PSMD4, PSMD9, PSME3, PSMG1, PSMG2, PSPC1, PTBP1, PTBP3, PTCD1, PTCD3, PTDSS2, PTER, PTGES2, PTGES3, PTK2B, PTMA,
PTPN1, PTPN11, PTRH2, PTTG1IP, PUF60, PUM1, PUM2, PUM3, PURA, PUS1, PUS7, PUS7L, PWP1, PYCR2, PYCR3, PYGB, PYGL, PYM1, PYROXD1, QARS, QKI, QPCT, QSOX2, RAB10, RAB11A,
RAB11B, RAB11FIP5, RAB12, RAB14, RAB15, RAB1A, RAB2A, RAB31, RAB33B, RAB35, RAB39A, RAB3GAP2, RAB5A, RAB5B, RAB5C, RAB6A, RAB7A, RAB8A, RAC1, RAC2, RACGAP1, RACK1, RAD17, RAD18, RAD21,
RAD50, RAE1, RAI14, RALA, RALY, RAMAC, RAN, RANBP1, RANBP2, RANBP6, RANGAP1, RAP1A, RAP1B, RAP2B, RARS1, RARS2, RASAL3, RASSF1, RASSF5, RAVER1, RBBP4, RBBP5, RBBP6, RBBP7, RBM10,
RBM12, RBM12B, RBM14, RBM15, RBM15B, RBM17, RBM19, RBM22, RBM26, RBM27, RBM28, RBM3, RBM34, RBM39, RBM4, RBM42, RBM45, RBM4B, RBM5, RBM8A, RBMX, RBMXL2, RCBTB1, RCC1, RCC2,
RCN1, RCN2, RCOR1, RDX, RECQL, RFC1, RFC2, RFC3, RFC4, RFC5, RGS7, RHOB, RHOC, RIF1, RING1, RIOK1, RMDN3, RNASEH1, RNF113A, RNF2, RNH1, RNMT, RNPS1, RO60, ROCK2,
RPA1, RPA2, RPA3, RPAP1, RPF2, RPL10, RPL10A, RPL10L, RPL11, RPL12, RPL13, RPL13A, RPL14, RPL15, RPL17, RPL18, RPL18A, RPL19, RPL21, RPL22, RPL23, RPL23A, RPL24, RPL26, RPL26L1,
RPL27, RPL27A, RPL28, RPL29, RPL3, RPL30, RPL31, RPL32, RPL34, RPL35, RPL35A, RPL36, RPL36A, RPL36AL, RPL37, RPL37A, RPL38, RPL4, RPL5, RPL6, RPL7, RPL7A, RPL7L1, RPL8, RPLP0,
RPLP1, RPLP2, RPN1, RPN2, RPP30, RPP38, RPS10, RPS11, RPS12, RPS13, RPS14, RPS15, RPS15A, RPS16, RPS17, RPS18, RPS19, RPS19BP1, RPS2, RPS20, RPS21, RPS23, RPS24, RPS25, RPS26,
RPS27, RPS27L, RPS28, RPS29, RPS3, RPS3A, RPS4X, RPS4Y1, RPS4Y2, RPS5, RPS6, RPS6KA1, RPS6KA3, RPS6KA4, RPS6KA6, RPS6KB2, RPS7, RPS8, RPS9, RPSA, RPTN, RPUSD2, RRAS, RRBP1, RRP1,
RRP12, RRP1B, RRS1, RSL1D1, RSRC2, RSU1, RTCA, RTCB, RTL9, RTN4, RTRAF, RUVBL1, RUVBL2, RXRB, S100A10, S100A11, S100A16, S100A6, S100A7, S100A8, S100A9, SACK1H, SAFB, SAFB2, SAG,
SAMHD1, SAP18, SAR1A, SAR1B, SARS1, SARS2, SART1, SART3, SCAF1, SCAF11, SCAF4, SCAP, SCIN, SCML2, SCP2, SCRIB, SCYL2, SDAD1, SDC3, SDCBP, SDHA, SDHB, SEC13, SEC16A, SEC22B,
SEC23A, SEC23B, SEC24A, SEC24B, SEC24C, SEC31A, SEC31B, SEC61A1, SEC61B, SEH1L, SENP3, SEPSECS, SEPTIN11, SEPTIN2, SEPTIN7, SEPTIN9, SERBP1, SERINC1, SERPINB1, SERPINB12, SERPINB13, SERPINB2, SERPINB3, SERPINB4, SERPINB6,
SERPINH1, SET, SETD2, SETX, SF1, SF3A1, SF3A2, SF3A3, SF3B1, SF3B2, SF3B3, SF3B4, SF3B5, SFN, SFPQ, SFXN1, SGPL1, SGTA, SHC1, SHMT1, SHMT2, SHOC2, SHROOM3, SIK2, SIK3,
SIPA1, SIPA1L1, SLC12A4, SLC16A1, SLC1A3, SLC1A5, SLC25A1, SLC25A11, SLC25A13, SLC25A17, SLC25A3, SLC25A31, SLC25A4, SLC25A5, SLC25A6, SLC27A2, SLC2A1, SLC2A14, SLC2A3, SLC3A2, SLC7A1, SLIRP, SLK, SLTM, SLX9,
SMAP2, SMARCA2, SMARCA4, SMARCA5, SMARCAD1, SMARCAL1, SMARCB1, SMARCC1, SMARCC2, SMARCD1, SMARCE1, SMC1A, SMC2, SMC3, SMC4, SMCHD1, SMG1, SMN2, SMU1, SMURF2, SNAP23, SNAP29, SNCG, SND1, SNRNP200,
SNRNP27, SNRNP40, SNRNP70, SNRPA, SNRPA1, SNRPB, SNRPB2, SNRPC, SNRPD1, SNRPD2, SNRPD3, SNRPE, SNRPF, SNRPG, SNTB2, SNU13, SNUPN, SNW1, SNX2, SON, SORBS1, SOS1, SOX15, SPAG9, SPATS2L,
SPCS2, SPECC1, SPECC1L, SPIN1, SPIN3, SPINDOC, SPR, SPRR2A, SPRR2B, SPRR2D, SPRR2E, SPRR2G, SPTAN1, SPTBN1, SQSTM1, SREK1, SRI, SRM, SRP14, SRP19, SRP54, SRP68, SRP72, SRP9, SRPK1,
SRPK2, SRPRA, SRPRB, SRPX, SRRM1, SRRM2, SRRT, SRSF1, SRSF10, SRSF11, SRSF12, SRSF2, SRSF3, SRSF4, SRSF5, SRSF6, SRSF7, SRSF8, SRSF9, SSB, SSBP1, SSR1, SSR4, SSRP1, ST13,
ST13P4, ST6GAL2, STAG1, STARD10, STAT1, STAT3, STAT5B, STAU1, STBD1, STIP1, STK10, STK3, STK33, STK38, STK4, STOM, STON2, STRAP, STRBP, STRN3, STT3B, STX4, STX7, STXBP3, SUB1,
SUGT1, SUMO1, SUMO2, SUMO3, SUPT16H, SUPT4H1, SUPT5H, SUPV3L1, SURF4, SUZ12, SVIL, SYK, SYMPK, SYNCRIP, SYNE1, SYNGR2, SYNPO, TAB1, TAB3, TADA2A, TAF12, TAF15, TAF9, TAGLN2, TALDO1,
TANK, TAOK1, TAOK2, TARDBP, TARS1, TARS2, TBC1D15, TBC1D2B, TBK1, TBKBP1, TBL1XR1, TBL2, TCOF1, TCP1, TDRD5, TECR, TEFM, TENM3, TEX10, TF, TFAM, TFB2M, TFG, TFPI, TFRC,
TGM1, TGM2, TGM3, THBS1, THOC1, THOC2, THOC6, THRAP3, THUMPD1, TIA1, TIAL1, TIMM50, TJP1, TJP2, TK1, TKFC, TKT, TLN1, TMC1, TMED10, TMED2, TMED9, TMEM109, TMEM160, TMEM214,
TMOD3, TMPO, TNIK, TNK1, TNK2, TNPO1, TNRC6B, TOE1, TOMM22, TOMM34, TOMM70, TOP1, TOP2A, TOP2B, TOPAZ1, TOX4, TP53, TP53BP1, TP53I3, TPI1, TPM1, TPM2, TPM3, TPM4, TPR,
TPT1, TRA2A, TRA2B, TRAP1, TRAPPC3, TRIM21, TRIM25, TRIM28, TRIM29, TRIM41, TRIM45, TRIM56, TRIP12, TRIP13, TRIP6, TRMT112, TRMT2A, TRMT6, TRMT61A, TRMT61B, TRPV4, TRUB1, TRUB2, TSG101, TSLIG2,
TSLIG3A, TSLIG3B, TSLIG3C, TSN, TSR1, TSR2, TTBK2, TTC39B, TTC7A, TTC9C, TTK, TTLL12, TTN, TUBA1A, TUBA1B, TUBA1C, TUBA3C, TUBA3E, TUBA4A, TUBA8, TUBB, TUBB1, TUBB2A, TUBB2B, TUBB3,
TUBB4A, TUBB4B, TUBB6, TUBB8, TUBG1, TUBGCP2, TUBGCP3, TUFM, TUT4, TWF1, TXN, TXN2, TYMS, U2AF1, U2AF2, U2SURP, UACA, UBA1, UBA5, UBA52, UBAP2L, UBB, UBC, UBD, UBE2L3,
UBE2M, UBE2N, UBE2NL, UBE2O, UBE2Q1, UBL4A, UBL5, UBQLN1, UBQLN2, UBR1, UBR4, UBR5, UBTF, UBXN1, UCHL5, UFL1, UGDH, UHRF1, ULK2, ULK3, UNC45A, UNC45B, UNC80, UPF1, UPF2,
UQCRC1, UQCRH, USP10, USP15, USP39, USP48, USP7, UTP14A, UTP18, UTP23, UTP3, UTRN, VAC14, VAMP2, VAMP8, VAPA, VARS2, VASP, VAV2, VAV3, VCAM1, VCL, VCP, VDAC1, VDAC2,
VEGFA, VHL, VIM, VPS26A, VPS28, VPS33B, VPS35, VPS4B, VRK1, VSIG8, VSNL1, VTA1, VTN, WAPL, WASF2, WASHC4, WBP2, WDFY3, WDR1, WDR11, WDR18, WDR26, WDR33, WDR36, WDR43,
WDR45B, WDR48, WDR5, WDR6, WDR62, WDR77, WIZ, XAB2, XPNPEP3, XPO1, XPO5, XPO6, XPO7, XPOT, XRCC1, XRCC5, XRCC6, XRN2, YAE1, YARS1, YARS2, YBEY, YBX1, YBX2, YBX3,
YES1, YLPM1, YTHDC1, YTHDC2, YTHDF1, YTHDF2, YTHDF3, YWHAB, YWHAE, YWHAG, YWHAH, YWHAQ, YWHAZ, YY1, ZBP1, ZC3H11A, ZC3H13, ZC3H14, ZC3H15, ZC3H18, ZC3H4, ZC3HAV1, ZC3HAV1L, ZCCHC3, ZCCHC8,
ZFP91, ZFR, ZMYM4, ZNF185, ZNF207, ZNF326, ZNF33A, ZNF33B, ZNF346, ZNF510, ZNF638, ZNF717, ZNF787, ZNF830, ZRANB2, ZW10, ZYX
